histone mRNA catabolic process
Schizosaccharomyces pombe, Gene Ontology annotations

The chemical reactions and pathways resulting in the breakdown of histone messenger RNA (mRNA).

Identifier: GO:0071044
Parent terms: is a nuclear-transcribed mRNA catabolic process; is a histone mRNA metabolic process
Aspect: biological process
Evidence codes: IBA biological aspect of ancestor

Genes annotated directly (1):
- rrp6 (exosome 3'-5' exoribonuclease subunit Rrp6): involved in, IBA
